# cellular oxidant detoxification

Organism: Candidozyma auris
Source: Gene Ontology annotations
Aspect: biological process
Evidence codes: IEA electronic annotation

Any process carried out at the cellular level that reduces or removes the toxicity superoxide radicals or hydrogen peroxide.

Genes annotated directly (2):
- B9J08_001106: acts upstream of or within, IEA
- B9J08_003437: acts upstream of or within, IEA

Further genes annotated to more specific terms (8):
- B9J08_000528
- B9J08_000645
- B9J08_001090
- B9J08_002298
- B9J08_002920
- B9J08_003442
- B9J08_003869
- CJI97_001516

Identifier: GO:0098869
Parent terms: is a cellular detoxification
Child terms with annotated genes: removal of superoxide radicals (5); cellular detoxification of hydrogen peroxide (3)
